NONHSAG048505
Homo sapiens, miEAA, NPInter mature

microRNAs (15):
hsa-miR-21-3p, hsa-miR-218-1-3p, hsa-miR-223-3p, hsa-miR-25-3p, hsa-miR-300, hsa-miR-363-5p, hsa-miR-367-3p, hsa-miR-381-3p, hsa-miR-382-5p, hsa-miR-532-3p, hsa-miR-582-3p, hsa-miR-590-3p, hsa-miR-6088, hsa-miR-92a-1-5p, hsa-miR-92b-3p
